histone H3K4 dimethyltransferase activity
Gallus gallus, Gene Ontology annotations

Catalysis of the reaction: L-lysyl4-[histone H3] + 2 S-adenosyl-L-methionine = 2 H+ + N6,N6-dimethyl-L-lysyl4-[histone H3] + 2 S-adenosyl-L-homocysteine. This reaction is the successive addition of two methyl groups to the unmethylated lysine residue at position 4 of histone H3, producing histone H3K4me2.

Identifier: GO:0140946
Synonyms: histone H3K4 dimethylase activity; histone lysine N-dimethyltransferase activity (H3-K4 specific)
Parent terms: is a histone H3K4 methyltransferase activity
Aspect: molecular function
Evidence codes: IEA electronic annotation

Genes annotated directly (1):
- WHSC1L1 (Wolf-Hirschhorn syndrome candidate 1-like 1): enables, IEA
